microRNA set: positive regulation of DNA-templated transcription initiation
Species: Homo sapiens
Database: miEAA, miRPathDB GO Biological process mature

microRNAs (13):
- hsa-miR-92a-1-5p
- hsa-miR-200a-3p
- hsa-miR-34a-5p
- hsa-miR-5003-5p
- hsa-miR-300
- hsa-miR-101-3p
- hsa-miR-33b-5p
- hsa-miR-203a-3p
- hsa-miR-150-3p
- hsa-miR-206
- hsa-miR-9-5p
- hsa-miR-214-3p
- hsa-miR-30a-5p
